Organism: Homo sapiens
Source: CellMarker 2.0
Tissue: Bone marrow
Condition: normal

Marker genes (8):
- BDCA-4: review (PMID 29313948)
- CLEC4C (C-type lectin domain family 4 member C): reported as BDCA2, CD303; review (PMID 29313948)
- Fc-epsilon RI-alpha: review (PMID 29313948)
- IL3RA (interleukin 3 receptor subunit alpha): reported as CD123; review (PMID 29313948)
- LILRA4 (leukocyte immunoglobulin like receptor A4): reported as ILT7; review (PMID 29313948)
- LILRB4 (leukocyte immunoglobulin like receptor B4): reported as ILT3; review (PMID 29313948)
- NRP1 (neuropilin 1): reported as CD304; review (PMID 29313948)
- TNFRSF21 (TNF receptor superfamily member 21): reported as DR6; review (PMID 29313948)

Cell type: Plasmacytoid dendritic cell, Bone marrow
Cell Ontology: CL:0000784
Papers: Human dendritic cell subsets: an update. Immunology 2018 (PMID 29313948)
